Trp-Trp-Trp
Homo sapiens, Probes & Drugs

Targets (6):
- SLC15A2 (solute carrier family 15 member 2): cellular pActivity 6.52
- TAS2R1 (taste 2 receptor member 1): agonist
- TAS2R14 (taste 2 receptor member 14): agonist
- TAS2R39 (taste 2 receptor member 39): agonist
- TAS2R4 (taste 2 receptor member 4): agonist; biochemical pActivity 4.52
- TAS2R46 (taste 2 receptor member 46): agonist
